Sugarcane mosaic virus: curated Gene Ontology annotations
Source: UniProt-GOA
Evidence codes: IPI physical interaction

protein binding (molecular function, GO:0005515)
- Q8JNK2 (Genome polyprotein): enables, IPI with UniProtKB:B1P758 PMID:18632977; enables, IPI with UniProtKB:O80429 PMID:18632977
